Gene group: G protein coupled receptors (GPCR)
Species: Drosophila melanogaster
Database: FlyBase gene groups
Identifier: FBgg0000172
Parent terms: subgroup of Transmembrane receptors (TM-R)
Child terms with annotated genes: Class b gpcrs (GPCR-B) (26); Class a gpcrs (GPCR-A) (75); Class c gpcrs (GPCR-C) (11); Class f gpcrs (GPCR-F) (5)

Class b gpcrs (GPCR-B) (26):
- Cirl (Calcium-independent receptor for alpha-latrotoxin)
- Dh31-R (Diuretic hormone 31 Receptor)
- Dh44-R1 (Diuretic hormone 44 receptor 1)
- Dh44-R2 (Diuretic hormone 44 receptor 2)
- hec (hector)
- Ktch (Ketchup)
- Mayo (mayo)
- mth (methuselah)
- mthl1 (methuselah-like 1)
- mthl10 (methuselah-like 10)
- mthl11 (methuselah-like 11)
- mthl12 (methuselah-like 12)
- mthl13 (methuselah-like 13)
- mthl14 (methuselah-like 14)
- mthl15 (methuselah-like 15)
- mthl2 (methuselah-like 2)
- mthl3 (methuselah-like 3)
- mthl4 (methuselah-like 4)
- mthl5 (methuselah-like 5)
- mthl6 (methuselah-like 6)
- mthl7 (methuselah-like 7)
- mthl8 (methuselah-like 8)
- mthl9 (methuselah-like 9)
- Pdfr (Pigment-dispersing factor receptor)
- Remo (Remoulade)
- stan (starry night)

Class a gpcrs (GPCR-A) (75):
5-HT1A, 5-HT1B, 5-HT2A, 5-HT2B, 5-HT7, AdoR, AkhR, AstA-R1, AstA-R2, AstC-R1, AstC-R2, CapaR, CCAP-R, CCHa1-R, CCHa2-R, CCKLR-17D1, CCKLR-17D3, CG12290, CG13229, CG13575, CG13579, CG13995, CG15614, CG30340, CG32547,
CG33639, CG4313, CG7497, CNMaR, CrzR, Dop1R1, Dop1R2, Dop2R, DopEcR, ETHR, FMRFaR, Lgr1, Lgr3, Lgr4, Lkr, mAChR-A, mAChR-B, mAChR-C, moody, MsR1, MsR2, ninaE, NPFR, Oamb, Oct-TyrR,
Octalpha2R, Octbeta1R, Octbeta2R, Octbeta3R, PK1-R, PK2-R1, PK2-R2, Proc-R, Rh2, Rh3, Rh4, Rh5, Rh6, Rh7, rk, RYa-R, SIFaR, sNPF-R, SPR, TkR86C, TkR99D, Tre1, TrissinR, TyrR, TyrRII

Class c gpcrs (GPCR-C) (11):
- CG32447 (uncharacterized protein)
- CG43795 (uncharacterized protein)
- GABA-B-R3 (metabotropic GABA-B receptor subtype 3)
- GABA-B-R2 (metabotropic GABA-B receptor subtype 2)
- mGluR (metabotropic Glutamate Receptor)
- mtt (mangetout)
- CG44153 (uncharacterized protein)
- CG31760 (uncharacterized protein)
- smog (smog)
- GABA-B-R1 (metabotropic GABA-B receptor subtype 1)
- boss (bride of sevenless)

Class f gpcrs (GPCR-F) (5):
fz, fz2, fz3, fz4, smo
